T cell, Undefined, Non-small Cell Lung Cancer
Homo sapiens, CellMarker 2.0

Cell Ontology: CL:0000084
Papers: Peripheral blood and tumor infiltrating lymphocytes in non-small cell lung cancer: analysis at the population and clonal level. Tumori 1990 (PMID 2175060)
Tissue: Undefined
Condition: Non-small Cell Lung Cancer

Marker genes (1):
- CD3: experiment (PMID 2175060)
